# abnormal circadian behavior

Organism: Mus musculus
Source: Mouse Genome Informatics, Mammalian Phenotype annotations of single-gene genotypes

any anomaly in the specific behavior of an organism that recurs with a regularity of approximately 24 hours

Genes whose perturbation gives this phenotype (34):
- Naglu (alpha-N-acetylglucosaminidase (Sanfilippo disease IIIB)): Naglu<tm1Efn>/Naglu<tm1Efn> PMID:17712420
- Rai1 (retinoic acid induced 1): Rai1<tm1Jrl>/Rai1<+> PMID:20663924
- Tnc (tenascin C): Tnc<tm1Sia>/Tnc<tm1Sia> PMID:8660327
- Fbxl3 (F-box and leucine-rich repeat protein 3): Fbxl3<m1Btlr>/Fbxl3<m1Btlr>
- Zfhx3 (zinc finger homeobox 3): Zfhx3<Sci>/Zfhx3<+> PMID:15248865
- Fmr1 (fragile X messenger ribonucleoprotein 1): Fmr1<tm1Cgr>/Y PMID:28218824
- Maged1 (MAGE family member D1): Maged1<tm1Xgao>/Y PMID:20300063; Maged1<tm1Xgao>/Maged1<tm1Xgao> PMID:20300063
- Cadps2 (Ca2+-dependent activator protein for secretion 2): Cadps2<tm1Tfr>/Cadps2<tm1Tfr> PMID:17380209
- App (amyloid beta precursor protein): App<tm1Cwe>/App<tm1Cwe> PMID:17634375
- Nr2f6 (nuclear receptor subfamily 2, group F, member 6): Nr2f6<tm1Ge>/Nr2f6<tm1Ge> PMID:15741322
- Rgsc1670: Rgsc1670/Rgsc1670<+>
- Bmal1 (basic helix-loop-helix ARNT like 1): Bmal1<tm1Bra>/Bmal1<tm1Bra> PMID:17360665; Bmal1<tm1.1Weit>/Bmal1<tm1.1Weit> PMID:17719549
- Per2 (period circadian clock 2): Per2<M1Btlr>/Per2<M1Btlr>
- Vipr2 (vasoactive intestinal peptide receptor 2): Vipr2<tm1Ajh>/Vipr2<tm1Ajh> PMID:12086606
- Rgsc1747: Rgsc1747/Rgsc1747<+>
- Usf1 (upstream transcription factor 1): Usf1<Gt(P116C05)Wrst>/Usf1<Gt(P116C05)Wrst> PMID:23580255; Usf1<Gt(W233A07)Wrst>/Usf1<Gt(W233A07)Wrst> PMID:23580255
- Idua (iduronidase, alpha-L): Idua<tm1Efn>/Idua<tm1Efn> PMID:15979918
- Crem (cAMP responsive element modulator): Crem<tm1Saco>/Crem<tm1Saco> PMID:10570204
- Magel2 (MAGE family member L2): Magel2<tm1Stw>/Magel2<tm1Stw> PMID:17893678
- Whl (wheels): Whl/Whl<+> PMID:7635289
- Nox3 (NADPH oxidase 3): Nox3<het>/Nox3<het> PMID:12434016
- Clock (clock circadian regulator): Clock<m1Jt>/Clock<m1Jt> PMID:11050136; Clock<m1Jt>/Clock<m1Jt> PMID:9160756; Clock<m1Jt>/Clock<m1Jt> PMID:11388430; 1 more
- Dtnbp1 (dystrobrevin binding protein 1): Dtnbp1<sdy>/Dtnbp1<sdy> PMID:25677649
- Oxt (oxytocin): Oxt<tm1Wsy>/Oxt<tm1Wsy> PMID:11573985; Oxt<tm2Ljm>/Oxt<tm2Ljm> PMID:17895964; Oxt<tm3Ljm>/Oxt<tm3Ljm> PMID:17895964
- Sbc: Sbc/Sbc<+> PMID:15248865
- Tlr2 (toll-like receptor 2): Tlr2<tm1Aki>/Tlr2<tm1Aki> PMID:28769782
- Nmu (neuromedin U): Nmu<tm1Mko>/Nmu<tm1Mko> PMID:15448684
- Slc18a2 (solute carrier family 18 (vesicular monoamine), member 2): Slc18a2<tm2Kmo>/Slc18a2<tm2Kmo> PMID:19553450
- Gtf2ird1 (general transcription factor II I repeat domain-containing 1): Gtf2ird1<Tg(Alb1-Myc)166.8Sst>/Gtf2ird1<Tg(Alb1-Myc)166.8Sst> PMID:22652393; Gtf2ird1<Tg(Alb1-Myc)166.8Sst>/Gtf2ird1<+> PMID:22652393
- Nalcn (sodium leak channel, non-selective): Nalcn<Drl>/Nalcn<+> PMID:27806374
- Crx (cone-rod homeobox): Crx<tm1Clc>/Crx<tm1Clc> PMID:10581037
- Ankfn1 (ankyrin-repeat and fibronectin type III domain containing 1): Ankfn1<nmf9>/Ankfn1<nmf9> PMID:26131556
- Lgals3 (lectin, galactose binding, soluble 3): Lgals3<tm1Poi>/Lgals3<tm1Poi> PMID:29716523
- Fbxl21 (F-box and leucine-rich repeat protein 21): Fbxl21<tm1Kei>/Fbxl21<tm1Kei> PMID:23452856

Further genes annotated to more specific terms (82):
Adcyap1, Adcyap1r1, Atoh7, Atp1a3, Bhlhe40, Bhlhe41, Ciart, Creb1, Cry1, Cry2, Csnk1d, Csnk1e, Dbp, Fyn, Gpr176, Gpr82, Gria2, Hrh1, Id2, Impa1, Kansl1, Kdm1a, Lepr, Mc4r, Meis1,
Mntm, Ncam1, Ncor1, Ngb, Nono, Nos2, Npsr1, Nr1d1, Opn4, Opn5, Per1, Per3, Phlpp1, Play1, Play16, Play19, Play24, Play36, Play40, Play41, Play42, Play44, Play46, Play47, Play48,
Play57, Play65, Play78, Play79, Play81, Pou4f2, Prokr2, prtm, Pth2r, Qrfp, Rab3a, Rasd1, Rax, Rgs16, Sfl, Sfpq, Shtm, Shtrm, Sik3, Slc2a1, Syt10, Tfap2b, Tmcrs, Tmmch, Tmshr,
Tmtrav, Tmtri, Tsht, U2af1l4, Usp2, Vgf, Vip

Identifier: MP:0020467
Synonyms: abnormal circadian behaviour; abnormal circadian rhythm behavior; abnormal circadian rhythm behaviour
Parent terms: is a abnormal rhythmic behavior
Child terms with annotated genes: abnormal circadian behavior period (52); abnormal circadian behavior persistence (11); abnormal circadian behavior phase (30); abnormal circardian behavior entrainment (23); abnormal locomotor circadian rhythm (15); abnormal circadian sleep/wake cycle (12)
